# ATP-dependent polyribonucleotide 5'-hydroxyl-kinase activity

Organism: Mus musculus
Source: Gene Ontology annotations
Aspect: molecular function
Evidence codes: IEA electronic annotation; ISO sequence orthology; ISS sequence or structural similarity

Catalysis of the reaction: ATP + 5'-dephospho-RNA = ADP + 5'-phospho-RNA.

Genes annotated directly (2):
- Clp1 (CLP1, cleavage and polyadenylation factor I subunit): enables, IEA; ISO
- Nol9 (nucleolar protein 9): enables, ISS; IEA; ISO

Identifier: GO:0051736
Synonyms: ATP-dependent polyribonucleotide kinase activity; ATP-dependent RNA kinase activity
Parent terms: is a ATP-dependent polynucleotide 5'-hydroxyl-kinase activity
